Organism: Homo sapiens
Source: miEAA, miRPathDB GO Biological process mature

microRNAs (7):
hsa-miR-17-5p, hsa-miR-185-5p, hsa-miR-199a-5p, hsa-miR-223-3p, hsa-miR-34a-5p, hsa-miR-877-5p, hsa-miR-92a-1-5p

microRNA set: autophagy of mitochondrion
